# HUSH complex

Organism: Homo sapiens
Source: Gene Ontology annotations
Aspect: cellular component
Evidence codes: IDA direct assay

A protein complex that mediates transcriptional silencing of mobile genetic elements, such as retroviruses and transposable elements. In human, it is composed of TASOR, PPHLN1 and MPHOSPH8.

Genes annotated directly (3):
- MPHOSPH8 (M-phase phosphoprotein 8): part of, IDA PMID:26022416; IDA PMID:29211708; IDA PMID:39013473; IDA PMID:39489739
- TASOR (transcription activation suppressor): part of, IDA PMID:26022416; IDA PMID:29211708; IDA PMID:29234025; IDA PMID:39013473; 1 more
- PPHLN1 (periphilin 1): part of, IDA PMID:26022416; IDA PMID:39013473; IDA PMID:39489739; IDA PMID:39658355

Identifier: GO:0140283
Parent terms: is a chromatin silencing complex
